GO term: phagocytosis, recognition
Species: Sus scrofa
Database: Gene Ontology annotations
Description: The initial step in phagocytosis involving adhesion to bacteria, immune complexes and other particulate matter, or an apoptotic cell and based on recognition of factors such as bacterial cell wall components, opsonins like complement and antibody or protein receptors and lipids like phosphatidyl serine, and leading to intracellular signaling in the phagocytosing cell.
Identifier: GO:0006910
Synonyms: recognition of phagocytosed substance by phagocytic cell
Parent terms: is a cell recognition; part of phagocytosis
Child terms with annotated genes: recognition of apoptotic cell (2)
Aspect: biological process
Evidence codes: IBA biological aspect of ancestor; IEA electronic annotation

Genes annotated directly (3):
- ADGRB1 (adhesion G protein-coupled receptor B1): involved in, IEA
- CLEC7A (C-type lectin domain containing 7A): involved in, IBA; IEA
- TREM2 (triggering receptor expressed on myeloid cells 2): involved in, IEA

Further genes annotated to more specific terms (2):
FCN2 SCARB1
